Organism: Mus musculus
Source: MSigDB 2026.2.Mm, Mammalian Phenotype Ontology

Members (46):
Ube2f, Dkk1, Nog, Alg10, Folr1, Elp1, Shh, Rdh10, Mab21l2, Hacd2, Gli3, Lhx2, Hhex, Csnk2a1, Ncstn, Hesx1, Sass6, Tgds, Zic5, Mycn, Pigq, Atp1b1, Tcof1, Hhat, Six3,
Vcan, Fhod3, Emsy, Disp1, Atoh7, Rere, Otx2, Msx2, Fuz, Ptch1, Pax6, Grhl2, Rax, Col2a1, Tbx20, Nr6a1, Pcnp, Faf2, Fzd5, Uqcc3, Smo

Set: MP_ABNORMAL_OPTIC_VESICLE_FORMATION
anomalous formation of the hollow outgrowth from the lateral aspects of the embryonic forebrain from which the retina and optic nerve develop
Exact source: MP:0003425
